Organism: Saccharomyces cerevisiae
Source: YeastEnrichr library PPI Hubs BioGRID 2018
Set type: interaction partners of the named gene

Genes (105):
- PRP11 (spliceosome assembly protein PRP11)
- EIS1 (Eis1p)
- DYDC1
- ENV11 (Env11p)
- WSS1 (metalloendopeptidase WSS1)
- MNT4 (putative alpha-1,3-mannosyltransferase)
- PRP2 (DEAH-box RNA-dependent ATPase PRP2)
- CCR4 (CCR4-NOT core exoribonuclease subunit CCR4)
- KRT15
- EAF3 (Eaf3p)
- MUM2 (Mum2p)
- CDC40 (Cdc40p)
- MLH1 (mismatch repair ATPase MLH1)
- SNT309 (Snt309p)
- FHL3
- CWC2 (active spliceosome conformation promoter CWC2)
- YJU2 (mRNA splicing protein YJU2)
- YAP1801 (Yap1801p)
- UBR2 (putative ubiquitin-protein ligase UBR2)
- TRP5 (tryptophan synthase TRP5)
- CLF1 (Clf1p)
- SNU114 (U5 snRNP GTPase SNU114)
- PRP22 (DEAH-box ATP-dependent RNA helicase PRP22)
- NUP188 (Nup188p)
- CEP63
- AHC1 (Ahc1p)
- CEP70
- YTA7 (chromatin segregase YTA7)
- LEA1 (U2 snRNP complex subunit LEA1)
- GOLGA2
- LDOC1
- NDC80 (kinetochore-associated Ndc80 complex subunit NDC80)
- CEF1 (Cef1p)
- FIR1 (Fir1p)
- GSM1 (Zn(II)2Cys6 transcription factor GSM1)
- PRP21 (Prp21p)
- MNN14 (Mnn14p)
- DAS1 (SCF ubiquitin ligase complex subunit DAS1)
- SEC6 (SNARE-binding exocyst subunit SEC6)
- SMB1 (mRNA splicing protein SMB1)
- CWC21 (U2-type spliceosomal complex subunit CWC21)
- PRP19 (E3 ubiquitin-protein ligase PRP19)
- YLR345W (bifunctional fructose-2,6-bisphosphate 2-phosphatase/6-phosphofructo-2-kinase)
- MPT5 (Mpt5p)
- URN1 (Urn1p)
- SGS1 (ATP-dependent DNA helicase SGS1)
- ZBTB7B
- CRM1 (exportin CRM1)
- SPP382 (mRNA splicing protein SPP382)
- APL1 (Apl1p)
- ADE6 (phosphoribosylformylglycinamidine synthase)
- RMD1 (Rmd1p)
- MAGEA12
- NUP84 (Nup84p)
- HOMER3
- SRO9 (Sro9p)
- SKG3 (Skg3p)
- CWC22 (U2-type spliceosomal complex subunit CWC22)
- SKI3 (SKI complex subunit tetratricopeptide repeat protein SKI3)
- NGG1 (histone acetyltransferase NGG1)
- PKC1 (protein kinase C)
- RSE1 (U2 snRNP complex subunit RSE1)
- MTUS2
- TEX11
- ADA2 (chromatin-binding transcription regulator ADA2)
- URE2 (glutathione peroxidase)
- ECM5 (Ecm5p)
- MAGEA1
- KRE28 (Kre28p)
- PRP46 (mRNA splicing protein PRP46)
- MUD1 (Mud1p)
- TYE7 (Tye7p)
- STO1 (Sto1p)
- CEP76
- UBXN11
- MDV1 (Mdv1p)
- MMS22 (Mms22p)
- NIP100 (Nip100p)
- ATG17 (protein kinase regulatory subunit ATG17)
- DHH1 (DExD/H-box ATP-dependent RNA helicase DHH1)
- CDC27 (anaphase promoting complex subunit CDC27)
- VAC14 (Vac14p)
- BNI1 (formin BNI1)
- TSC22D4
- SYF1 (mRNA splicing protein SYF1)
- HSH155 (U2 snRNP complex subunit HSH155)
- IKZF3
- BRR2 (ATP-dependent RNA helicase BRR2)
- DYN1 (dynein heavy chain)
- VPS75 (Vps75p)
- SLA2 (Sla2p)
- ATRIP
- NFI1 (SUMO ligase NFI1)
- AIM4 (Aim4p)
- USHBP1
- RAD16 (DNA repair protein RAD16)
- TRIM27
- ZNF212
- IKZF1
- CWC23 (U2-type spliceosomal complex subunit CWC23)
- PRP43 (DEAH-box ATP-dependent RNA helicase PRP43)
- NIS1 (Nis1p)
- MAD1L1
- PRP16 (DEAH-box RNA helicase PRP16)
- PRP8 (U4/U6-U5 snRNP complex subunit PRP8)

Set: PRP45
